Organism: Caenorhabditis elegans
Source: Alliance of Genome Resources curated wild-type expression

Genes expressed here (56):
- ceh-58 (Homeobox domain-containing protein): (L4 larva Ce, expression assay) PMID:32814896
- ceh-14 (LIM/homeobox protein ceh-14): (Nematoda Life Stage, in situ reporter) PMID:23608457; (Nematoda Life Stage, in situ reporter) PMID:33378642; 2 more
- sng-1 (Synaptogyrin homolog 1): (Nematoda Life Stage, in situ reporter) PMID:21689733
- zfh-2 (Zinc Finger and Homeobox;Zinc finger homeobox protein 4;Zinc finger protein): (L4 larva Ce, expression assay) PMID:32814896
- trp-4 (Ion transport domain-containing protein): (Nematoda Life Stage, in situ reporter) PMID:33378642; (Nematoda Life Stage, in situ reporter) PMID:16572173
- zag-1 (Zinc finger E-box-binding homeobox protein zag-1): (L4 larva Ce, in situ reporter) PMID:32814896
- nmgp-1 (Neuronal Membrane GlycoProtein): (adult hermaphrodite Ce, in situ reporter) PMID:34816431
- acr-5 (Acetylcholine receptor subunit alpha-type acr-5): (Nematoda Life Stage, in situ reporter) PMID:33378642
- inx-17 (Innexin-17): (Nematoda Life Stage, in situ reporter) PMID:19621339
- eat-4 (Major facilitator superfamily (MFS) profile domain-containing protein;putative vesicular glutamate transporter eat-4): (Nematoda Life Stage, in situ reporter) PMID:33378642; (Nematoda Life Stage, in situ reporter) PMID:24243022
- ceh-39 (Homeobox protein ceh-39): (L4 larva Ce, in situ reporter) PMID:32814896
- srab-4 (Serpentine Receptor, class AB (Class A-like)): (Nematoda Life Stage, in situ reporter) PMID:15618405
- npr-10 (G-protein coupled receptors family 1 profile domain-containing protein): (Nematoda Life Stage, in situ reporter) PMID:34465863
- ceh-30 (Homeobox protein ceh-30): (L4 larva Ce, in situ reporter) PMID:32814896
- ceh-48 (One cut domain family member): (L4 larva Ce, in situ reporter) PMID:32814896
- ari-1.1 (E3 ubiquitin-protein ligase ari-1.1): (Nematoda Life Stage, in situ reporter) PMID:16457801
- dop-5 (G-protein coupled receptors family 1 profile domain-containing protein): (Nematoda Life Stage, in situ reporter) PMID:27984591
- ceh-1 (Homeobox protein ceh-1): (Nematoda Life Stage, in situ reporter) PMID:33378642
- srb-16 (Serpentine receptor class beta-16): (Nematoda Life Stage, expression assay) PMID:28662030
- sqr-1 (G-protein coupled receptors family 1 profile domain-containing protein;Putative G-protein coupled receptor F59B2.13): (Nematoda Life Stage, RNA in situ) PMID:7581456
- ceh-100 (Homeobox domain-containing protein): (L4 larva Ce, expression assay) PMID:32814896
- cam-1 (Tyrosine-protein kinase receptor cam-1): (Nematoda Life Stage, in situ reporter) PMID:10556063
- ceh-44 (Homeobox protein cut-like ceh-44): (L4 larva Ce, expression assay) PMID:32814896
- ceh-63 (Homeobox protein ceh-63): (L4 larva Ce, in situ reporter) PMID:32814896; (Nematoda Life Stage, in situ reporter) PMID:22207033
- inx-11 (Innexin;Innexin-11): (Nematoda Life Stage, in situ reporter) PMID:19621339
- kal-1 (WAP-type 'four-disulfide core): (Nematoda Life Stage, in situ reporter) PMID:11493519; (Nematoda Life Stage, in situ reporter) PMID:11983919
- inx-5 (Innexin-5): (Nematoda Life Stage, in situ reporter) PMID:19621339
- paqr-2 (Adiponectin receptor protein): (Nematoda Life Stage, in situ reporter) PMID:21712952
- ceh-82 (Homeobox domain-containing protein): (L4 larva Ce, in situ reporter) PMID:32814896
- hlh-14 (Helix-loop-helix protein 14): (Nematoda Life Stage, in situ reporter) PMID:21698137
- unc-9 (Innexin;Innexin unc-9): (Nematoda Life Stage, in situ reporter) PMID:19621339
- inx-7 (Innexin;Innexin-7): (Nematoda Life Stage, in situ reporter) PMID:19621339
- sem-4 (Spalt-like protein sem-4): (Nematoda Life Stage, in situ reporter) PMID:10926783
- ceh-74 (Homeobox domain-containing protein): (L4 larva Ce, in situ reporter) PMID:32814896
- acr-2 (Acetylcholine receptor subunit beta-type acr-2): (Nematoda Life Stage, in situ reporter) PMID:20027209
- unc-36 (Voltage-dependent calcium channel unc-36): (Nematoda Life Stage, in situ reporter) PMID:16838374
- inx-18 (Innexin): (Nematoda Life Stage, in situ reporter) PMID:19621339
- che-7 (Innexin): (Nematoda Life Stage, in situ reporter) PMID:19621339
- lin-41 (Protein lin-41): (Nematoda Life Stage, expression assay) PMID:35622497
- twk-40 (Potassium channel domain-containing protein): (Nematoda Life Stage, in situ reporter) PMID:38957449; (Nematoda Life Stage, in situ reporter) PMID:35482723
- inx-13 (Innexin): (Nematoda Life Stage, in situ reporter) PMID:19621339
- ceh-41 (Homeobox domain-containing protein): (L4 larva Ce, in situ reporter) PMID:32814896
- unc-7 (Innexin;Innexin unc-7): (Nematoda Life Stage, in situ reporter) PMID:19621339
- frpr-7 (G-protein coupled receptors family 1 profile domain-containing protein): (Nematoda Life Stage, in situ reporter) PMID:30392795
- ceh-88 (Homeobox domain-containing protein): (L4 larva Ce, in situ reporter) PMID:32814896
- sri-18 (Serpentine Receptor, class T): (Nematoda Life Stage, in situ reporter) PMID:29293491
- glr-1 (Glutamate receptor 1): (Nematoda Life Stage, expression assay) PMID:7477294
- lin-11 (Protein lin-11): (Nematoda Life Stage, in situ reporter) PMID:11546744
- php-3 (Homeobox protein php-3): (L4 larva Ce, expression assay) PMID:32814896; (Nematoda Life Stage, expression assay) PMID:35226663
- inx-10 (Innexin;Innexin-10): (Nematoda Life Stage, in situ reporter) PMID:19621339
- unc-103 (Cyclic nucleotide-binding domain-containing protein;Potassium voltage-gated channel unc-103): (Nematoda Life Stage, in situ reporter) PMID:12684455
- ceh-38 (Homeobox protein ceh-38;One cut domain family member): (L4 larva Ce, in situ reporter) PMID:32814896
- ceh-21 (Homeobox protein ceh-21): (L4 larva Ce, in situ reporter) PMID:32814896
- egl-4 (cGMP-dependent protein kinase;cGMP-dependent protein kinase egl-4): (Nematoda Life Stage, in situ reporter) PMID:12571101
- npr-6 (G-protein coupled receptors family 1 profile domain-containing protein): (Nematoda Life Stage, in situ reporter) PMID:30392795
- inx-9 (Innexin): (Nematoda Life Stage, in situ reporter) PMID:19621339

Structure: DVC
Neuron class of one ring interneuron, cell body in dorsorectal ganglion.
Identifier: WBbt:0004821
Parent terms: is a interneuron; is a dorsal-rectal ganglion neuron; is a nerve ring neuron
